# positive regulation of T cell differentiation in thymus

Organism: Sus scrofa
Source: Gene Ontology annotations
Aspect: biological process
Evidence codes: IEA electronic annotation

Any process that activates or increases the frequency, rate or extent of T cell differentiation in the thymus.

Genes annotated directly: involved in, IEA (4):
- IHH (Indian hedgehog signaling molecule)
- RASGRP1 (RAS guanyl releasing protein 1)
- SHH (sonic hedgehog signaling molecule)
- VNN1 (vanin 1)

Identifier: GO:0033089
Synonyms: positive regulation of thymic T cell differentiation; positive regulation of thymocyte cell differentiation; positive regulation of thymocyte differentiation
Parent terms: is a regulation of T cell differentiation in thymus; is a positive regulation of T cell differentiation
Regulates: positively regulates T cell differentiation in thymus
